# PMC4060771-170289.f1.pdf-200-MLL KMT2A

Organism: Homo sapiens
Source: Enrichr library Rummagene transcription factors
Set type: gene sets mined from supplementary tables of open-access papers
Resource: https://rummagene.com/

Genes (48):
- AFDN (afadin, adherens junction formation factor)
- KMT2E (lysine methyltransferase 2E (inactive))
- MLLT6 (MLLT6, PHD finger containing)
- MLXIP (MLX interacting protein)
- MLXIPL (MLX interacting protein like)
- MMAB (metabolism of cobalamin associated B)
- MMD2 (monocyte to macrophage differentiation associated 2)
- MMP10 (matrix metallopeptidase 10)
- MMP13 (matrix metallopeptidase 13)
- MMP17 (matrix metallopeptidase 17)
- MMP19 (matrix metallopeptidase 19)
- MMP2 (matrix metallopeptidase 2)
- MMP23B (matrix metallopeptidase 23B)
- MMP9 (matrix metallopeptidase 9)
- MMRN1 (multimerin 1)
- MMRN2 (multimerin 2)
- MMS19 (MMS19 cytosolic iron-sulfur assembly component)
- MN1 (MN1 proto-oncogene, transcriptional regulator)
- MNX1 (motor neuron and pancreas homeobox 1)
- MOB3C (MOB kinase activator 3C)
- MOBP (myelin associated oligodendrocyte basic protein)
- MOCOS (molybdenum cofactor sulfurase)
- MOGAT2 (monoacylglycerol O-acyltransferase 2)
- MON2 (MON2 regulator of endosome-to-Golgi trafficking)
- MORF4L2 (mortality factor 4 like 2)
- MOSPD1 (motile sperm domain containing 1)
- MOXD1 (monooxygenase DBH like 1)
- MPDZ (multiple PDZ domain crumbs cell polarity complex component)
- MPHOSPH8 (M-phase phosphoprotein 8)
- MPHOSPH9 (M-phase phosphoprotein 9)
- MPO (myeloperoxidase)
- MPP2 (MAGUK p55 scaffold protein 2)
- MPP4 (MAGUK p55 scaffold protein 4)
- MPRIP (myosin phosphatase Rho interacting protein)
- MPV17 (mitochondrial inner membrane protein MPV17)
- MPZL1 (myelin protein zero like 1)
- MPZL3 (myelin protein zero like 3)
- MR1 (major histocompatibility complex, class I-related)
- MRAP2 (melanocortin 2 receptor accessory protein 2)
- MRAS (muscle RAS oncogene homolog)
- MRC2 (mannose receptor C-type 2)
- MRE11 (MRE11 double strand break repair nuclease)
- MRFAP1 (Morf4 family associated protein 1)
- MRFAP1L1 (Morf4 family associated protein 1 like 1)
- MRGPRF (MAS related GPR family member F)
- MRGPRX2 (MAS related GPR family member X2)
- MRGPRX3 (MAS related GPR family member X3)
- MTARC2 (mitochondrial amidoxime reducing component 2)

Study: PMC4060771
